# Mouse 361 Oligo

Organism: Mus musculus
Source: Enrichr library Allen Brain Atlas 10x scRNA 2021
Set type: marker genes of a cell type
Resource: https://portal.brain-map.org/

Up-regulated or higher (74):
Abtb2 AC161165.4 Ankrd28 Arhgap24 Arhgap31 Arhgap35 Arsb Asrgl1 Atp6v0e Cask Cd9 Cdc37l1 Cdk4 Chn2 Cilk1 Efcab14 Epb41l2 Fchsd2 Ftl1 Fyn Gatm Gm13052 Gm26763 Gm2a Gm35188
Gm4876 Igsf9b Kazn Klhl5 Lcorl Lhfpl3 Lrch3 Maml2 Mpzl1 Mrps7 Mycl Ncam1 Pdcd4 Phyhipl Polr3h Ppfibp1 Mbp Ptma Ptpre Ptprj Ptprz1 Qki Rapgef1 Reep3 Rin2
Rnf144a S100b Serinc5 Sh3bp4 Sh3d19 Sh3rf1 Sirt2 Slc22a23 Slc44a1 Slc9d1 Snx1 Sox4 Sox8 Spata6l Tgfa Timp4 Tm7sf3 Tnr Tns3 Tsc22d4 Usp16 Ust Vcan Zdhhc14

Down-regulated or lower (913):
1500011B03Rik, 1700025G04Rik, 1700030F04Rik, 2900097C17RIK, A930015D03Rik, Aak1, Abcc5, Abhd18, Abi2, Abr, AC149090.1, AC154200.1, Acadl, Acbd6, Aco2, Actg1, Actr2, Actr3, Adam22, Adgrl1, Aff4, Ahcyl1, Ahcyl2, Ahi1, Akap11,
Akap6, Akap8l, Akr1a1, Akt3, Aldoa, Ambra1, Amph, Anapc11, Ankrd12, Ankrd17, Ankrd46, Ap2b1, Apba2, Apbb1, Apc, Aplp1, Aplp2, App, Appbp2, Araf, Arf1, Arf3, Arf5, Arfgef1, Arglu1,
Arhgap32, Arhgef9, Arid1b, Arih1, Arl3, Arl6ip1, Arl8a, Arl8b, Armc1, Arpc2, Arpc5l, Asap1, Ascc3, Ash1l, Astn1, Asxl2, Asxl3, Atcay, Atf2, Atf4, Atl1, Atox1, Atp1b1, Atp2a2, Atp2b1,
Atp2c1, Atp5f1a, Atp5f1b, Atp5f1d, Atp5if1, Atp5mc1, Atp5me, Atp5mf, Atp5mg, Atp5mj, Atp5pb, Atp5pd, Atp5pf, Atp6ap1, Atp6v0b, Atp6v0d1, Atp6v0e2, Atp6v1a, Atp6v1b2, Atp6v1e1, Atp6v1f, Atp8a1, Atp9a, Atp9b, Atrx,
Atxn10, Atxn7l3b, Auts2, B230219D22Rik, B3galt1, Bag1, Basp1, Bbip1, Bbln, BC005537, Bclaf1, Bex2, Bex3, Bicd1, Birc6, Bltp1, Bmerb1, Bmpr2, Bmyc, Bnip3l, Bptf, Braf, Brd10, Brk1, Brwd1,
Bsg, Btaf1, Btbd1, Btbd9, Btrc, Bzw1, Cab39, Cacna1a, Cacna1c, Cacna2d1, Cacnb4, Cadm1, Cadps, Calm1, Calm2, Calm3, Camk2n1, Camta1, Caprin1, Capza2, Cbx5, Ccar1, Ccni, Ccser1, Cd47,
Cdc42, Cdc42bpa, Cdc50a, Cdh2, Cdip1, Cdkal1, Celf1, Celf2, Cep20, Chd8, Chd9, Chka, Chm, Chmp4b, Chn1, Cisd1, Ckb, Clcn3, Clcn4, Cldn11, Clock, Clpp, Clstn1, Clta, Cltb,
Cltc, Cnbp, Cnih1, Cnot4, Cnot6, Cnot7, Cnrip1, Cntn1, Coa3, Cops9, Cox14, Cox5b, Cox6a1, Cox6b1, Cox6c, Cox7a2, Cox7a2l, Cox7b, Cox7c, Coxfa4, Cpe, Cpeb3, Crebbp, Cript, Crk,
Csde1, Csnk1a1, Csnk1g3, Cspp1, Cstf3, Cstpp1, Ctla4, Ctnnd2, Ctsb, Cttnbp2, Cul1, Cyrib, D8Ertd738e, Dcaf6, Dclk1, Dcun1d1, Ddah1, Ddhd2, Ddx17, Ddx24, Ddx3x, Ddx5, Ddx6, Dennd1a, Dgkb,
Dgki, Dip2b, Dip2c, Dis3l2, Dnaja1, Dnajb14, Dnajb6, Dnajc5, Dnajc8, Dnmt3a, Dock3, Dok6, Dpp10, Dpp6, Dtd1, Dtna, Dtx3, Dync1h1, Dync1i2, Dync1li2, Dynlrb1, Dynlt2a2, Edf1, Eef1g, Eef2,
Ei24, Eid1, Eif3f, Eif4a2, Eif4e, Eif4g1, Eif4g3, Eif4h, Eif5, Eif5a, Eif5b, Elavl3, Elob, Eloc, Emc10, Eml6, Eny2, Ep400, Epb41l1, Epc1, Epha5, Erc2, Etl4, Etnk1, Evl,
Exoc5, Exoc6b, Fa2h, Faf1, Fam168a, Fam171b, Fam174a, Farp1, Fau, Fbxl17, Fbxo11, Fbxw2, Fgf12, Fgf14, Fgfr1op2, Fgfr2, Fis1, Fkbp1a, Frmd4a, Fth1, Fto, Fus, Fut9, Rufy3, G3bp2,
Gabarapl1, Gabarapl2, Gapvd1, Gde1, Gdi1, Gdi2, Ggnbp2, Ggps1, Glg1, Glyr1, Gm10036, Cycs, GM26694, GM26848, Gm43713, Gm9493, Gmcl1, Gnao1, Gnaq, Gnas, Gnb1, Gng3, Golm2, Gon4l, Gpatch8,
Gphn, Gpm6a, Gpx4, Gria3, Grm5, Gsk3b, Gtf2h5, Guk1, H2az1, Hdgf, Hdgfl3, Hectd1, Hectd4, Hecw2, Helz, Heph, Herc1, Herc2, Higd2a, Hint1, Hivep2, Hmgn3, Hnrnpa1, Hnrnpa2b1, Hnrnpa3,
Hnrnpc, Hnrnph1, Hnrnph3, Hnrnpk, Hnrnpm, Hnrnpu, Homer1, Hp1bp3, Hs2st1, Hsbp1, Hsp90aa1, Hsp90ab1, Hspa4, Hspa8, Hsph1, Huwe1, Ica1, Ift20, Igf1r, Igf2bp3, Impact, Itfg1, Itm2b, Bri3, Itm2c, Kalrn,
Kansl1, Kcna2, Kcnd2, Kcnip4, Kcnj3, Kcnma1, Kcnq1ot1, Kcnq5, Kdg4, Kdm2a, Kdm4c, Kdm5c, Khdrbs1, Khdrbs3, Kidins220, Kif1a, Kif1b, Kif21a, Kif5b, Kifap3, Klc1, Klhl24, Kmt2e, Kpna3, Lamtor2,
Large1, Larp4b, Lcor, Lingo2, Lrrc7, Lsm7, Luc7l2, Luc7l3, Fez1, Macf1, Magi1, Man1a2, Map1a, Map1lc3a, Map3k2, Map4, Mapk1, Mapre2, Mapre3, Marchf6, Mark3, Matr3, Max, Pcm1, Mbd3,
Mbd5, Mbnl2, Med12l, Med13l, Med28, Mef2a, Meg3, Mff, Mga, Mib1, Micos10, Mien1, Mif, Mindy2, Mlf2, Mllt10, Mllt11, Mmp16, Mob4, Morf4l2, Mpc1, Mpc2, Mrfap1, Mrpl18, Mrpl20,
Mrpl27, Mrps24, Mrps26, mt-Nd5, Mt3, Mtch1, Psap, Mtcl1, Mtln, Mtpn, Mycbp2, Myef2, Myo5a, Myo9a, Mysm1, Myt1l, Mzt1, Naca, Nalf1, Nap1l1, Nap1l5, Nav3, Nbea, Ncbp2as2, Ncdn, Nckap1,
Ncoa1, Ncoa2, Ncor1, Drg1, Ndufa2, Ndufa3, Ndufa6, Ndufa8, Ndufb10, Ndufb9, Ndufs4, Ndufs6, Ndufv3, Nedd4, Nedd4l, Nedd8, Negr1, Nenf, Nfix, Nisch, Nkain2, Nktr, Nlrc4, Nmnat2, Nop10,
Npdc1, Npepps, Npm1, Nptn, Nr2c2, Nrg3, Nrxn2, Nrxn3, Nsd2, Nsd3, Nsf, Ntan1, Ntrk2, Nucks1, Nudcd3, Nudt19, Nudt3, Oaz1, Oaz2, Ociad1, Oga, Ogdh, Ogt, Oip5os1, Olfm1,
Orc5, Otud7a, Oxct1, Oxr1, Pafah1b1, Paip2, Pak3, Pam, Pan3, Papola, Pbx1, Pcbp2, Pclo, Pcmt1, Pcnp, Pcsk1n, Pcsk2, Pdap1, Pde4dip, Pebp1, Pfdn1, Pfdn2, Pfdn5, Pgam1, Phactr1,
Phf20l1, Phf3, Phip, Pi4ka, Pin1, Pja2, Pkia, Pkm, Pkn2, Plekha5, Pnisr, Pnn, Polb, Polr2j, Polr2m, Pomp, Ppfia2, Ppia, Ppig, Ppm1a, Ppm1e, Ppp1cb, Ppp1r12a, Ppp1r12b, Ppp1r2,
Ppp1r9a, Ppp2ca, Ppp2r5c, Ppp3cb, Ppp4r3b, Prickle1, Prickle2, Prkacb, Prkar1a, Prkce, Prkcz, Prrc2b, Prrc2c, Psip1, Psma3, Psma7, Psmd1, Pten, Ptges3, Ptms, Ptpa, Ptprd, Ptprn2, Ptprs, Pum2,
Pura, Purb, Purg, Qrich1, R3hdm1, R3hdm2, R3hdm4, Rab11b, Rab11fip2, Rab14, Rab1a, Rab28, Rab5b, Rab6a, Rab7, Rabep1, Rabgap1, Rabgap1l, Rabgef1, Rabl6, Rack1, Rala, Ralbp1, Ralgapa1, Ralgapb,
Ralyl, Ranbp1, Rap1gds1, Rapgef2, Raph1, Rasal2, Rb1cc1, Rbfox1, Rbm27, Rbm6, Rbx1, Relch, Rheb, Rims1, Rims2, Rmdn1, Rnf11, Rnf14, Rnf187, Rngtt, Rnps1, Robo1, Romo1, Rp9, Rpl10a,
Rpl11, Rpl14, Rpl17, Rpl18a, Rpl19, Rpl21, Rpl22l1, Rpl23, Rpl24, Rpl26, Rpl27-ps3, Rpl27a, Rpl28, Rpl3, Rpl32, Rpl34, Rpl35a, Rpl35rt, Rpl36, Rpl36al, Rpl37, Rpl37a, Rpl38, Rpl39, Rpl4,
Rpl5, Rpl6, Rpl7, Rpl8, Rprd1a, Rprd2, Rps10, Rps11, Rps12-ps3, Rps14, Rps15, Rps16, Rps17, Rps18, Rps18-ps5, Rps19, Rps20, Rps24, Rps25, Rps26, Rps27a, Rps3, Rps3a1, Rps4x, Rps5,
Rps6, Rps7, Rps8, Rps9, Rrm2b, Rsrp1, Rtf1, Rtl8a, Rtn3, Samd12, Saraf, Sbf2, Sbno1, Scaf8, Scamp1, Scamp5, Scg5, Scmh1, Scn8a, Scoc, Sdf4, Sdha, Sec62, Selenom, Septin3,
Serbp1, Serinc1, Set, Setbp1, Setd2, Aig1, Sgip1, Sh3bgrl3, Sh3gl2, Skp1, Slc16a2, Dda1, Slc22a17, Slc23a2, Slc25a23, Slc25a3, Slc25a4, Slc25a51, Slc48a1, Sltm, Smap1, Smarca2, Smarcc2, Smdt1, Smg6,
Smim10l1, Snap25, Snap91, Snhg11, Snrnp27, Snrnp70, Snrpd2, Sntg1, Snu13, Snx3, Sobp, Sos1, Spaca7b, Spag6l, Spag9, Spire1, Spop, Sptan1, Sptbn1, Srcin1, Add1, Srgap3, Srp19, Srp9, Srpk2,
Srrm1, Srrm2, Srsf1, Srsf5, Ssb, Ssh2, Ssr1, St13, Stag1, Stk16, Stox2, Strbp, Stx12, Sub1, Sumf1, Sumo1, Sv2a, Swi5, Syn2, Syngr1, Synj1, Syt1, Taf1c, Tanc2, Tango2,
Taok1, Taok3, Tbca, Tcaf1, Tceal9, Tcf20, Tecpr2, Tecr, Tgoln1, Thoc1, Timm13, Timm8b, Tle5, Tma7, Tmcc1, Tmed10, Tmem178b, Tmem181a, Tmsb10, Tmx4, Tnrc6b, Tnrc6c, Tom1l2, Tomm20, Tomm22,
Tomm5, Tomm7, Tprg1l, Tpt1, Traf3ip2os1, Trappc6b, Trappc9, Trim2, Trim33, Trim35, Trim44, Trip12, Tsn, Tspan5, Tspan7, Ttc14, Ttc3, U2surp, Uba52rt, Ubap2l, Ubb, Ube2d2a, Ube2d3, Ube2k, Ube2w,
Ube3a, Ube3c, Ube4b, Ubl5, Ubn2, Ubr1, Ubr3, Ulk2, Uqcc2, Uqcr10, Uqcr11, Uqcrb, Uqcrh, Uqcrq, Usp15, Usp22, Usp32, Usp33, Usp34, Usp37, Usp50, Usp9x, Vamp2, Vamp4, Vps13a,
Vps13b, Vps29, Vti1b, Wac, Wbp2, Wdfy3, Wdr7, Xkr4, Xrn1, Ylpm1, Ypel3, Ywhab, Ywhae, Ywhag, Ywhah, Ywhaq, Ywhaz, Zbtb7a, Zc3h15, Zcchc17, Zcrb1, Zdhhc17, Zdhhc21, Zfand5, Zfp148,
Zfp280d, Zfp292, Zfp329, Zfp445, Zfp512, Zfp644, Zfp706, Zfr, Zfyve9, Zmynd11, Zranb2
